sarcoplasmic reticulum lumen
Canis lupus familiaris, Gene Ontology annotations

The volume enclosed by the membranes of the sarcoplasmic reticulum.

Identifier: GO:0033018
Parent terms: is a endoplasmic reticulum lumen; part of sarcoplasmic reticulum
Aspect: cellular component
Evidence codes: EXP inferred from experiment; IBA biological aspect of ancestor; IEA electronic annotation; ISS sequence or structural similarity

Genes annotated directly (5):
- CALU (calumenin): located in, IEA
- CASQ1 (calsequestrin 1): is active in, IBA | located in, IEA; ISS
- CALR (calreticulin): located in, IEA; ISS
- CASQ2 (calsequestrin 2): is active in, IBA | located in, IEA
- HSP90B1 (heat shock protein 90 beta family member 1): located in, EXP PMID:8119936; IEA
